# dorsal motor nucleus of vagus nerve development

Organism: Danio rerio
Source: ZFIN single-gene phenotypes, by affected structure or process
Aspect: biological process

The process whose specific outcome is the progression of the dorsal motor nucleus of the vagus nerve over time, from its formation to the mature structure.

Genes whose perturbation gives this phenotype (4):
- pals1a (protein associated with LIN7 1, MAGUK p55 family member a): (disrupted) rw0Tg + MO6-pals1a ZDB-PUB-110131-12
- epb41l5 (erythrocyte membrane protein band 4.1 like 5): (disrupted) epb41l5<rw306/rw306>; rw0Tg ZDB-PUB-110131-12; (disrupted) WT + MO1-epb41l5 ZDB-PUB-110131-12
- rras (RAS related): (disrupted) rw0Tg + MO1-rras ZDB-PUB-110131-12
- prkci (protein kinase C, iota): (disrupted) WT + MO1-prkci ZDB-PUB-110131-12

Identifier: GO:0021744
Parent terms: is a neural nucleus development; part of medulla oblongata development
